Organism: Homo sapiens
Source: miEAA, miRTarBase mature

microRNAs (3):
hsa-miR-181a-5p, hsa-miR-26b-5p, hsa-miR-221-3p

microRNA set: PCDHA11
